hippocampal mossy fiber
Rattus norvegicus, Gene Ontology annotations

An axon of a hippocampal granule cell, including dentate gyrus granule cell and CA3 granule cell, characterized by expansions (mossy fiber expansions) giving the fibers a mossy appearance. These unmyelinated axons were first described by Ramon y Cajal.

Identifier: GO:0097457
Parent terms: is a axon
Child terms with annotated genes: dentate gyrus mossy fiber (1); hippocampal mossy fiber expansion (2)
Aspect: cellular component
Evidence codes: IDA direct assay; ISO sequence orthology

Genes annotated directly (4):
- Pde2a (phosphodiesterase 2A): located in, IDA PMID:19506089
- Map1b (microtubule-associated protein 1B): located in, IDA PMID:10640627
- Slc4a8 (solute carrier family 4 member 8): located in, IDA (part of hippocampus stratum lucidum) PMID:22102085
- Slc30a3 (solute carrier family 30 member 3): located in, ISO

Further genes annotated to more specific terms (3):
Mapk8ip1 Mical1 Tnn
